Phenotype: resistance to chemicals: decreased (rotenone)
Species: Candida albicans SC5314
Database: Candida Genome Database phenotype annotations
Parent terms: is a resistance to chemicals: decreased

Genes whose perturbation gives this phenotype (1):
- GOA1 (Goa1p): null, homozygous diploid, classical genetics PMID:21398508
